Structure: esophageal region mesenchyme
Species: Mus musculus
Database: Alliance of Genome Resources curated wild-type expression
Identifier: EMAPA:16701
Parent terms: is a foregut mesenchyme; part of esophageal region
Aspect: anatomical structure

Genes expressed here (1):
- Six2 (sine oculis-related homeobox 2): (TS15, RNA in situ) PMID:7720577
